HCFC2 (Homo sapiens): relations recorded in MSigDB transcription factor motif sets

HCFC2 has its expression controlled by HOXA9; IL10; LEF1; MAZ; MEIS1; REPIN1; SP1; TGIF1.